# Elevated expression in breast (tissue)

Organism: Homo sapiens
Source: Human Protein Atlas

Genes (138):
- CMA1 (chymase 1): (tissue enhanced, 17.3 nTPM)
- SCGB1D2 (secretoglobin family 1D member 2): (group enriched, 1148.9 nTPM)
- CD248 (CD248 molecule): (tissue enhanced, 146.3 nTPM)
- SPAAR (small regulatory polypeptide of amino acid response): (tissue enhanced, 10.5 nTPM)
- STC2 (stanniocalcin 2): (tissue enriched, 135.0 nTPM)
- MRAP (melanocortin 2 receptor accessory protein): (group enriched, 44.5 nTPM)
- GPBAR1 (G protein-coupled bile acid receptor 1): (tissue enhanced, 17.3 nTPM)
- GPD1 (glycerol-3-phosphate dehydrogenase 1): (tissue enhanced, 247.8 nTPM)
- MTARC1 (mitochondrial amidoxime reducing component 1): (tissue enhanced, 74.8 nTPM)
- TNMD (tenomodulin): (tissue enhanced, 14.2 nTPM)
- NPY2R (neuropeptide Y receptor Y2): (tissue enhanced, 1.6 nTPM)
- GPIHBP1 (glycosylphosphatidylinositol anchored high density lipoprotein binding protein 1): (tissue enhanced, 53.2 nTPM)
- LIPE (lipase E, hormone sensitive type): (group enriched, 523.8 nTPM)
- CD300LG (CD300 molecule like family member g): (tissue enhanced, 107.6 nTPM)
- RBP7 (retinol binding protein 7): (tissue enhanced, 412.3 nTPM)
- CST9 (cystatin 9): (tissue enriched, 1.5 nTPM)
- SIGLEC15 (sialic acid binding Ig like lectin 15): (tissue enhanced, 1.6 nTPM)
- JCHAIN (joining chain of multimeric IgA and IgM): (tissue enhanced, 2822.4 nTPM)
- LOC647264 (keratin-associated protein 21-1): (group enriched, 3.0 nTPM)
- CSN1S1 (casein alpha s1): (tissue enriched, 1289.8 nTPM)
- KIT (KIT proto-oncogene, receptor tyrosine kinase): (tissue enhanced, 79.2 nTPM)
- CEBPA (CCAAT enhancer binding protein alpha): (group enriched, 67.7 nTPM)
- FOXI1 (forkhead box I1): (tissue enhanced, 7.0 nTPM)
- OXTR (oxytocin receptor): (tissue enriched, 50.5 nTPM)
- IL20RA (interleukin 20 receptor subunit alpha): (tissue enhanced, 24.8 nTPM)
- APELA (apelin receptor early endogenous ligand): (tissue enhanced, 1.4 nTPM)
- CLEC3A (C-type lectin domain family 3 member A): (tissue enhanced, 8.8 nTPM)
- ATP13A5 (ATPase 13A5): (group enriched, 16.1 nTPM)
- TIMP4 (TIMP metallopeptidase inhibitor 4): (tissue enhanced, 171.9 nTPM)
- SYCP2 (synaptonemal complex protein 2): (group enriched, 13.0 nTPM)
- TRARG1 (trafficking regulator of GLUT4 (SLC2A4) 1 (gene/pseudogene)): (group enriched, 67.7 nTPM)
- DHRS2 (dehydrogenase/reductase 2): (tissue enhanced, 316.3 nTPM)
- TNN (tenascin N): (tissue enhanced, 4.6 nTPM)
- PPARG (peroxisome proliferator activated receptor gamma): (tissue enhanced, 83.9 nTPM)
- ARHGAP40 (Rho GTPase activating protein 40): (group enriched, 28.5 nTPM)
- ANGPT4 (angiopoietin 4): (tissue enhanced, 6.5 nTPM)
- APOD (apolipoprotein D): (tissue enhanced, 4727.6 nTPM)
- GLYATL1B (glycine-N-acyltransferase like 1B): (group enriched, 6.8 nTPM)
- GSTM5 (glutathione S-transferase mu 5): (tissue enriched, 874.2 nTPM)
- ANKRD30A (ankyrin repeat domain 30A): (tissue enriched, 62.0 nTPM)
- NWD2 (NACHT and WD repeat domain containing 2): (tissue enhanced, 1.1 nTPM)
- MIA (MIA SH3 domain containing): (tissue enhanced, 54.1 nTPM)
- ABCC11 (ATP binding cassette subfamily C member 11): (tissue enriched, 43.7 nTPM)
- TRPS1 (transcriptional repressor GATA binding 1): (tissue enriched, 56.9 nTPM)
- AQP7 (aquaporin 7): (tissue enhanced, 87.3 nTPM)
- IGHV1OR15-9 (immunoglobulin heavy variable 1/OR15-9 (non-functional)): (group enriched, 3.8 nTPM)
- TTC6 (tetratricopeptide repeat domain 6): (tissue enhanced, 4.0 nTPM)
- VTCN1 (V-set domain containing T cell activation inhibitor 1): (tissue enhanced, 94.8 nTPM)
- STAC2 (SH3 and cysteine rich domain 2): (tissue enhanced, 51.6 nTPM)
- GSTT2B (glutathione S-transferase theta 2B): (group enriched, 289.9 nTPM)
- FABP4 (fatty acid binding protein 4): (group enriched, 2416.5 nTPM)
- BTN1A1 (butyrophilin subfamily 1 member A1): (tissue enriched, 29.8 nTPM)
- MS4A18 (membrane spanning 4-domains A18): (group enriched, 5.6 nTPM)
- PNPLA2 (patatin like domain 2, triacylglycerol lipase): (tissue enhanced, 357.1 nTPM)
- ST8SIA6 (ST8 alpha-N-acetyl-neuraminide alpha-2,8-sialyltransferase 6): (tissue enhanced, 4.9 nTPM)
- GSC (goosecoid homeobox): (tissue enhanced, 7.1 nTPM)
- IRX3 (iroquois homeobox 3): (tissue enhanced, 70.8 nTPM)
- ALOX15B (arachidonate 15-lipoxygenase type B): (tissue enhanced, 105.2 nTPM)
- FASN (fatty acid synthase): (tissue enhanced, 270.5 nTPM)
- AKR1B15 (aldo-keto reductase family 1 member B15): (tissue enriched, 156.9 nTPM)
- UGT2B11 (UDP glucuronosyltransferase family 2 member B11): (tissue enriched, 225.4 nTPM)
- SEMA3G (semaphorin 3G): (tissue enhanced, 55.7 nTPM)
- LOC112267897 (keratin-associated protein 21-1-like): (tissue enhanced, 1.9 nTPM)
- IL22RA2 (interleukin 22 receptor subunit alpha 2): (group enriched, 3.4 nTPM)
- RAB6C (RAB6C, member RAS oncogene family): (tissue enhanced, 2.3 nTPM)
- MYMX (myomixer, myoblast fusion factor): (group enriched, 6.7 nTPM)
- ALDH3B2 (aldehyde dehydrogenase 3 family member B2): (tissue enhanced, 68.4 nTPM)
- IRX1 (iroquois homeobox 1): (tissue enhanced, 13.5 nTPM)
- IGHJ5 (immunoglobulin heavy joining 5): (tissue enhanced, 69.1 nTPM)
- HCAR1 (hydroxycarboxylic acid receptor 1): (group enriched, 10.8 nTPM)
- ADIPOQ (adiponectin, C1Q and collagen domain containing): (group enriched, 252.6 nTPM)
- LGALS12 (galectin 12): (tissue enhanced, 39.7 nTPM)
- ELF5 (E74 like ETS transcription factor 5): (group enriched, 140.5 nTPM)
- DGAT2L6 (diacylglycerol O-acyltransferase 2 like 6): (group enriched, 1.9 nTPM)
- MEOX1 (mesenchyme homeobox 1): (tissue enhanced, 22.5 nTPM)
- PLIN1 (perilipin 1): (group enriched, 459.5 nTPM)
- DEPP1 (DEPP autophagy regulator 1): (tissue enhanced, 687.9 nTPM)
- CIDEA (cell death inducing DFFA like effector a): (group enriched, 138.9 nTPM)
- IRX2 (iroquois homeobox 2): (tissue enhanced, 22.5 nTPM)
- ADRB2 (adrenoceptor beta 2): (tissue enhanced, 32.4 nTPM)
- IGHV1-45 (immunoglobulin heavy variable 1-45): (tissue enhanced, 17.5 nTPM)
- IGLV10-54 (immunoglobulin lambda variable 10-54): (group enriched, 113.1 nTPM)
- SLCO1B3-SLCO1B7 (SLCO1B3-SLCO1B7 readthrough): (tissue enriched, 20.3 nTPM)
- CSN3 (casein kappa): (tissue enriched, 336.9 nTPM)
- MAP1LC3C (microtubule associated protein 1 light chain 3 gamma): (tissue enhanced, 13.2 nTPM)
- PPEF1 (protein phosphatase with EF-hand domain 1): (group enriched, 3.9 nTPM)
- ARHGEF38 (Rho guanine nucleotide exchange factor 38): (tissue enhanced, 7.4 nTPM)
- PNLIPRP3 (pancreatic lipase related protein 3): (tissue enhanced, 8.5 nTPM)
- INHBB (inhibin subunit beta B): (tissue enhanced, 42.2 nTPM)
- ACSM1 (acyl-CoA synthetase medium chain family member 1): (tissue enriched, 202.0 nTPM)
- H2AC8 (H2A clustered histone 8): (tissue enhanced, 37.1 nTPM)
- SCGB2A2 (secretoglobin family 2A member 2): (group enriched, 2629.3 nTPM)
- IGLJ5 (immunoglobulin lambda joining 5 (non-functional)): (tissue enhanced, 1.5 nTPM)
- GLRA3 (glycine receptor alpha 3): (group enriched, 1.9 nTPM)
- PLEKHS1 (pleckstrin homology domain containing S1): (group enriched, 23.2 nTPM)
- CSN2 (casein beta): (tissue enriched, 538.2 nTPM)
- CYP4Z1 (cytochrome P450 family 4 subfamily Z member 1): (tissue enhanced, 5.2 nTPM)
- PLIN4 (perilipin 4): (tissue enhanced, 303.4 nTPM)
- ACKR1 (atypical chemokine receptor 1 (Duffy blood group)): (tissue enhanced, 337.2 nTPM)
- NLRP10 (NLR family pyrin domain containing 10): (group enriched, 1.3 nTPM)
- SRARP (steroid receptor associated and regulated protein): (tissue enhanced, 4.8 nTPM)
- ABCA12 (ATP binding cassette subfamily A member 12): (tissue enhanced, 5.4 nTPM)
- LEP (leptin): (group enriched, 88.4 nTPM)
- GYG2 (glycogenin 2): (tissue enhanced, 40.4 nTPM)
- GJC3 (gap junction protein gamma 3): (tissue enhanced, 8.0 nTPM)
- SULT1C3 (sulfotransferase family 1C member 3): (tissue enriched, 266.7 nTPM)
- SHISA2 (shisa family member 2): (tissue enhanced, 11.7 nTPM)
- ARHGEF15 (Rho guanine nucleotide exchange factor 15): (tissue enhanced, 40.8 nTPM)
- ANGPTL4 (angiopoietin like 4): (tissue enhanced, 162.4 nTPM)
- XDH (xanthine dehydrogenase): (group enriched, 39.2 nTPM)
- IGLV3-22 (immunoglobulin lambda variable 3-22): (tissue enhanced, 2.4 nTPM)
- MYB (MYB proto-oncogene, transcription factor): (group enriched, 18.9 nTPM)
- TFAP2A (transcription factor AP-2 alpha): (tissue enhanced, 30.8 nTPM)
- UGT2B28 (UDP glucuronosyltransferase family 2 member B28): (tissue enriched, 186.9 nTPM)
- IRX5 (iroquois homeobox 5): (tissue enhanced, 13.2 nTPM)
- MMP27 (matrix metallopeptidase 27): (tissue enhanced, 4.4 nTPM)
- OXGR1 (oxoglutarate receptor 1): (tissue enhanced, 2.8 nTPM)
- CLDN5 (claudin 5): (tissue enhanced, 412.2 nTPM)
- DGAT2 (diacylglycerol O-acyltransferase 2): (group enriched, 135.2 nTPM)
- INSYN2B (inhibitory synaptic factor family member 2B): (tissue enhanced, 6.4 nTPM)
- F2RL3 (F2R like thrombin or trypsin receptor 3): (tissue enhanced, 19.0 nTPM)
- SLC19A3 (solute carrier family 19 member 3): (tissue enhanced, 18.5 nTPM)
- SERHL2 (serine hydrolase like 2): (tissue enriched, 399.3 nTPM)
- SLC7A10 (solute carrier family 7 member 10): (group enriched, 13.0 nTPM)
- LALBA (lactalbumin alpha): (tissue enriched, 2026.3 nTPM)
- ALX4 (ALX homeobox 4): (tissue enhanced, 1.7 nTPM)
- SPINK8 (serine peptidase inhibitor Kazal type 8 (putative)): (group enriched, 14.9 nTPM)
- TWIST1 (twist family bHLH transcription factor 1): (tissue enhanced, 25.3 nTPM)
- BTNL9 (butyrophilin like 9): (tissue enhanced, 196.9 nTPM)
- MUCL1 (mucin like 1): (group enriched, 3038.8 nTPM)
- GABRP (gamma-aminobutyric acid type A receptor subunit pi): (tissue enhanced, 142.2 nTPM)
- CIDEC (cell death inducing DFFA like effector c): (group enriched, 500.3 nTPM)
- CLDN8 (claudin 8): (tissue enhanced, 64.5 nTPM)
- ENSG00000285772: (tissue enhanced, 2.5 nTPM)
- FFAR3 (free fatty acid receptor 3): (tissue enhanced, 2.2 nTPM)
- GLYATL2 (glycine-N-acyltransferase like 2): (tissue enhanced, 11.2 nTPM)
- KRT17 (keratin 17): (tissue enhanced, 409.9 nTPM)
- CD36 (CD36 molecule (CD36 blood group)): (tissue enhanced, 534.4 nTPM)
